LPA(18:2(9Z,12Z)/0:0)
Homo sapiens, Harmonizome dataset HMDB Metabolites of Enzymes

Link: http://www.hmdb.ca/metabolites/HMDB07856
Set type: metabolite
Association: protein-metabolite associations by manual literature curation
Measurement: association by literature curation

Genes (41):
- ACP6 (acid phosphatase 6, lysophosphatidic)
- AGK (acylglycerol kinase)
- AGPAT1 (1-acylglycerol-3-phosphate O-acyltransferase 1)
- AGPAT2 (1-acylglycerol-3-phosphate O-acyltransferase 2)
- AGPAT3 (1-acylglycerol-3-phosphate O-acyltransferase 3)
- AGPAT4 (1-acylglycerol-3-phosphate O-acyltransferase 4)
- AGPAT5 (1-acylglycerol-3-phosphate O-acyltransferase 5)
- CDS1 (CDP-diacylglycerol synthase 1)
- CDS2 (CDP-diacylglycerol synthase 2)
- DGKA (diacylglycerol kinase alpha)
- DGKB (diacylglycerol kinase beta)
- DGKD (diacylglycerol kinase delta)
- DGKE (diacylglycerol kinase epsilon)
- DGKH (diacylglycerol kinase eta)
- DGKI (diacylglycerol kinase iota)
- DGKQ (diacylglycerol kinase theta)
- DGKZ (diacylglycerol kinase zeta)
- ENPP2 (ectonucleotide pyrophosphatase/phosphodiesterase 2)
- GPAT3 (glycerol-3-phosphate acyltransferase 3)
- GPAT4 (glycerol-3-phosphate acyltransferase 4)
- GPLD1 (glycosylphosphatidylinositol specific phospholipase D1)
- LCLAT1 (lysocardiolipin acyltransferase 1)
- LIPH (lipase H)
- LIPI (lipase I)
- LPAR1 (lysophosphatidic acid receptor 1)
- LPAR2 (lysophosphatidic acid receptor 2)
- LPAR3 (lysophosphatidic acid receptor 3)
- LPAR4 (lysophosphatidic acid receptor 4)
- LPAR5 (lysophosphatidic acid receptor 5)
- LPAR6 (lysophosphatidic acid receptor 6)
- LPCAT1 (lysophosphatidylcholine acyltransferase 1)
- LPCAT2 (lysophosphatidylcholine acyltransferase 2)
- LPCAT4 (lysophosphatidylcholine acyltransferase 4)
- LPGAT1 (lysophosphatidylglycerol acyltransferase 1)
- PLD2 (phospholipase D2)
- PLPP1 (phospholipid phosphatase 1)
- PLPP2 (phospholipid phosphatase 2)
- PLPP3 (phospholipid phosphatase 3)
- PLPPR4 (phospholipid phosphatase related 4)
- PTK2 (protein tyrosine kinase 2)
- PTK2B (protein tyrosine kinase 2 beta)
